Organism: Aspergillus nidulans FGSC A4
Source: Gene Ontology annotations
Aspect: molecular function
Evidence codes: IBA biological aspect of ancestor; IEA electronic annotation; IGI genetic interaction; IMP mutant phenotype

Genes annotated directly (3):
- ste7 (protein ste7): enables, IBA; IEA
- ANIA_04189: enables, IBA; IEA
- pbsA: enables, IGI with SGD:S000003664 PMID:15882418; IMP PMID:15882418; IBA; IEA

GO term: MAP kinase kinase activity
Catalysis of the concomitant phosphorylation of threonine (T) and tyrosine (Y) residues in a T-X-Y motif in the activation loop of a MAP kinase (MAPK) substrate.
Identifier: GO:0004708
Synonyms: ERK activator kinase activity; MAPK activator activity; MAPKK activity
Parent terms: is a protein serine/threonine/tyrosine kinase activity
